Organism: Caenorhabditis elegans
Source: Alliance of Genome Resources disease annotations
Evidence codes: IEA electronic annotation

Associated genes (1):
- alh-9 (Putative aldehyde dehydrogenase family 7 member A1 homolog): implicated via orthology, IEA based on ALDH7A1 (Hsa)

Disease: early-onset vitamin B6-dependent epilepsy 4
A pyridoxine-dependent epilepsy that has material basis in homozygous or compound heterozygous mutation in the ALDH7A1 gene on chromosome 5q23.2.
Identifier: DOID:0070519
Synonyms: AASA dehydrogenase deficiency; antiquitin deficiency; EPEO4; EPILEPSY, EARLY-ONSET, 4, VITAMIN B6-DEPENDENT; PDE-ALDH7A1
Parent terms: is a pyridoxine-dependent epilepsy
